Organism: Homo sapiens
Source: miEAA, miRWalk GO mature

microRNAs (57):
hsa-let-7a-5p, hsa-miR-1-3p, hsa-miR-101-3p, hsa-miR-10a-5p, hsa-miR-10b-5p, hsa-miR-122-5p, hsa-miR-124-3p, hsa-miR-1301-3p, hsa-miR-130b-3p, hsa-miR-130b-5p, hsa-miR-132-3p, hsa-miR-133a-3p, hsa-miR-138-5p, hsa-miR-145-5p, hsa-miR-146b-5p, hsa-miR-148b-3p, hsa-miR-151a-5p, hsa-miR-155-5p, hsa-miR-16-5p, hsa-miR-183-5p, hsa-miR-185-5p, hsa-miR-193b-3p, hsa-miR-194-5p, hsa-miR-200c-3p, hsa-miR-204-5p,
hsa-miR-21-5p, hsa-miR-211-5p, hsa-miR-218-5p, hsa-miR-221-3p, hsa-miR-222-3p, hsa-miR-26a-5p, hsa-miR-26b-5p, hsa-miR-27b-5p, hsa-miR-30a-5p, hsa-miR-30c-5p, hsa-mir-31, hsa-miR-31-3p, hsa-miR-31-5p, hsa-miR-320a-3p, hsa-miR-320c, hsa-miR-331-3p, hsa-miR-335-5p, hsa-miR-33a-5p, hsa-miR-346, hsa-miR-34a-5p, hsa-miR-361-5p, hsa-miR-375-3p, hsa-miR-423-5p, hsa-miR-484, hsa-miR-505-3p,
hsa-miR-615-3p, hsa-miR-744-5p, hsa-miR-877-3p, hsa-miR-9-5p, hsa-miR-92a-3p, hsa-miR-93-5p, hsa-miR-99a-5p

microRNA set: GO0050770 regulation of axonogenesis
